Organism: Rattus norvegicus
Source: Gene Ontology annotations
Aspect: molecular function
Evidence codes: IBA biological aspect of ancestor; IEA electronic annotation; ISO sequence orthology; ISS sequence or structural similarity

Genes annotated directly (3):
- Steap4 (STEAP4 metalloreductase): enables, IBA; ISO
- Steap2 (STEAP2 metalloreductase): enables, IBA; IEA; ISO
- Steap3 (STEAP3 metalloreductase): enables, ISS; IBA; ISO

Shown not to apply (1):
- Steap1 (STEAP family member 1): enables, ISO

GO term: ferric-chelate reductase (NADPH) activity
Catalysis of the reaction: 2 a Fe(II)-siderophore + NADP+ + H+ = 2 a Fe(III)-siderophore + NADPH.
Identifier: GO:0052851
Synonyms: ferric reductase, NADPH-dependent activity
Parent terms: is a ferric-chelate reductase activity
